# Baller-Gerold syndrome

Organism: Homo sapiens
Source: Orphanet rare diseases and associated genes

A rare syndromic craniosynostosis characterized by the association of coronal craniosynostosis with radial ray anomalies (oligodactyly, aplasia or hypoplasia of the thumb, aplasia or hypoplasia of the radius).

Associated genes (1):
- RECQL4 (RecQ like helicase 4): disease-causing germline mutation(s), PMID:20301383 PMID:15964893

Identifier: ORPHA:1225
Parent terms: is a Syndromic craniosynostosis; is a Syndromic anorectal malformation
